BIOCARTA_CARDIACEGF_PATHWAY
Homo sapiens, MSigDB C2, Enrichment Map gene sets

Genes (17):
- ADAM12 (ADAM metallopeptidase domain 12)
- JUN (Jun proto-oncogene, AP-1 transcription factor subunit)
- EDN1 (endothelin 1)
- EDNRB (endothelin receptor type B)
- AGTR2 (angiotensin II receptor type 2)
- FOS (Fos proto-oncogene, AP-1 transcription factor subunit)
- EGFR (epidermal growth factor receptor)
- NFKB1 (nuclear factor kappa B subunit 1)
- MYC (MYC proto-oncogene, bHLH transcription factor)
- PRKCB (protein kinase C beta)
- PRKCA (protein kinase C alpha)
- EDNRA (endothelin receptor type A)
- RHOA (ras homolog family member A)
- EGF (epidermal growth factor)
- PLCG1 (phospholipase C gamma 1)
- RELA (RELA proto-oncogene, NF-kB subunit)
- HRAS (HRas proto-oncogene, GTPase)
